Organism: Rattus norvegicus
Source: miEAA, miRWalk GO mature

microRNAs (2):
- rno-miR-141-3p
- rno-miR-21-5p

microRNA set: GO0017091 au rich element binding
